Relations of Homo sapiens ZBTB43 in curated interaction databases, through Pathway Commons

ZBTB43 interacts with ACP1 (BioGRID) [PMID 27432908]; AEN (IntAct/BioGRID) [PMID 25416956]; AP1M1 (IntAct/BioGRID) [PMID 25416956, 32296183]; ARR3 (IntAct/BioGRID) [PMID 25416956]; ARRB1 (IntAct/BioGRID/HPRD) [PMID 16189514, 31515488, 32296183]; ARSA (IntAct/BioGRID) [PMID 26186194, 28514442, 33961781]; ATXN1 (IntAct) [PMID 32814053]; BDP1 (BioGRID/HPRD) [PMID 16542149]; CCDC13 (IntAct/BioGRID) [PMID 32296183]; CCNL2 (IntAct/BioGRID) [PMID 28514442, 33961781]; CDKL3 (IntAct/BioGRID) [PMID 32296183]; CIB3 (IntAct/BioGRID) [PMID 32296183]; CIC (BioGRID) [PMID 29844126]; DCTN6 (IntAct/BioGRID) [PMID 28514442, 33961781]; DDX6 (IntAct/BioGRID) [PMID 32296183]; DIP2A (IntAct/BioGRID) [PMID 25416956]; DSCAM (IntAct) [PMID 35914814]; EIF4A1 (BioGRID) [PMID 22939629]; ELAVL1 (BioGRID) [PMID 19322201]; ELOA2 (IntAct/BioGRID/HPRD) [PMID 16189514, 31515488]; FAM161A (IntAct/BioGRID) [PMID 25416956]; HDAC1 (IntAct/BioGRID) [PMID 26949739]; LAMTOR3 (BioGRID) [PMID 22939629]; LMO1 (IntAct/BioGRID) [PMID 25416956, 31515488, 32296183, 33961781]; LMO3 (IntAct/BioGRID/HPRD) [PMID 16189514, 32296183, 33961781].
ZBTB43 interacts with LMO4 (IntAct/BioGRID) [PMID 25416956]; LNX1 (IntAct/BioGRID/HPRD) [PMID 16189514, 29892012, 32296183]; MARCKSL1 (BioGRID) [PMID 22939629]; MCM10 (IntAct/BioGRID/HPRD) [PMID 16189514]; MORF4L1 (IntAct/BioGRID) [PMID 32296183]; MORF4L2 (IntAct/BioGRID) [PMID 25416956, 31515488]; MSLN (BioGRID) [PMID 22939629]; NAGK (IntAct/BioGRID) [PMID 28514442, 33961781]; PRNP (BioGRID) [PMID 36543142]; PSMD3 (IntAct/BioGRID) [PMID 25416956, 31515488, 32296183]; SPINDOC (BioGRID) [PMID 33961781]; SYT6 (IntAct/BioGRID) [PMID 25416956, 32296183]; TBC1D2 (BioGRID) [PMID 33961781]; TCEA2 (IntAct/BioGRID) [PMID 32296183]; TECTA (BioGRID) [PMID 33961781]; TRAF2 (IntAct/BioGRID/HPRD) [PMID 16189514, 31515488]; TRIM25 (BioGRID) [PMID 29117863]; ZBTB24 (IntAct/BioGRID) [PMID 25416956]; ZBTB7A (BioGRID) [PMID 26446488]; ZNF250 (IntAct/BioGRID) [PMID 32296183]; ZNF417 (IntAct/BioGRID/HPRD) [PMID 16189514, 32296183]; ZNF587 (IntAct/BioGRID) [PMID 32296183].